Intraalveolar phospholipid accumulation
Homo sapiens, Human Phenotype Ontology gene annotations

Accumulation of amorphous PAS-positive material in the space between alveolar macrophages, sometimes as condensed form (oval bodies) are typically found in alveolar proteinosis.

Identifier: HP:0006517
Synonyms: Alveolar proteinosis; Detection of PAS-positive extracellular material in broncho-alveolar lavage; Pulmonary alveolar proteinosis
Parent terms: is a Abnormal bronchoalveolar lavage fluid morphology

Genes with this phenotype in their diseases (10):
- MARS1 (methionyl-tRNA synthetase 1): severe early-onset pulmonary alveolar proteinosis due to MARS deficiency (OMIM:615486)
- HLA-DRB1 (major histocompatibility complex, class II, DR beta 1): Autoimmune pulmonary alveolar proteinosis (ORPHA:747, very frequent)
- SFTPB (surfactant protein B): surfactant metabolism dysfunction, pulmonary, 1 (OMIM:265120, 5/5); Neonatal acute respiratory distress syndrome due to SP-B deficiency (ORPHA:217563, very frequent)
- CSF2RB (colony stimulating factor 2 receptor subunit beta): surfactant metabolism dysfunction, pulmonary, 5 (OMIM:614370, 1/1)
- ABCA3 (ATP binding cassette subfamily A member 3): interstitial lung disease due to ABCA3 deficiency (OMIM:610921, 18/19)
- SFTPC (surfactant protein C): surfactant metabolism dysfunction, pulmonary, 2 (OMIM:610913)
- OAS1 (2'-5'-oligoadenylate synthetase 1): pulmonary alveolar proteinosis with hypogammaglobulinemia (OMIM:618042, 5/5)
- ARPC5 (actin related protein 2/3 complex subunit 5): immunodeficiency 113 with autoimmunity and autoinflammation (OMIM:620565, 1/2)
- SLC7A7 (solute carrier family 7 member 7): lysinuric protein intolerance (OMIM:222700); Lysinuric protein intolerance (ORPHA:470, frequent)
- CSF2RA (colony stimulating factor 2 receptor subunit alpha): surfactant metabolism dysfunction, pulmonary, 4 (OMIM:300770)
